Gene set: KNS-81
Species: Homo sapiens
Database: Enrichr library DepMap CRISPR GeneDependency CellLines 2023
Set type: genes whose CRISPR knockout reduces the fitness of a cancer cell line
Resource: https://depmap.org/

Genes (282):
LSM12, SCNM1, WDR54, VTI1B, NEDD9, CDC25A, NDUFA2, VPS53, KMT2A, PTK2, DOCK5, SLC6A6, FOXO3, UQCC1, SDF2, EIF4A2, BAP1, UBR5, CDK6, MAP1LC3B, CENPF, NCKAP1, GGTLC1, SPTSSA, FBXO3,
ADRM1, OLFML3, CHTF18, PARL, KRABD5, FAF2, WWTR1, COXFA4, CARM1, ANGPTL6, ABHD11, PRDM10, PDE8B, FAR2, PIMREG, PHF12, HOXB5, MIDN, SHARPIN, LCN8, MEIOC, KLHL11, PGM5, MAP6D1, CHST8,
MDM2, ANP32E, RBM10, PSME3, ZFP69, HDHD3, EPC2, CNOT9, FANCM, CCDC43, FAM50A, EPOP, H3C4, LAGE3, WASF2, MEN1, ZSWIM8, PGAP6, ALKBH3, KANK3, JPH4, H2AC8, COG5, MT1X, ZNF792,
STAC3, TOR1AIP2, PNKP, DOCK6, OR2C3, TNS3, NME2, SLC44A3, C17orf58, SOX2, WHAMM, KRTAP9-6, OR2T2, TEKT4, CSH2, SLC25A41, KIF18B, CIRSR, INS, ZMIZ1, MRPS28, NDUFAF4, VKORC1L1, PXMP2, BIRC6,
PGBDF, PEX11B, EFNA3, ZNF511, SUCLG1, ATP5ME, DUXA, SNAP29, HSF1, H3C3, ABHD17A, MYBPHL, PPFIA2, OR7G2, REST, UNC50, METTL17, GLI1, FERMT2, TADA2A, VCF2, HSD3B1, ZNF668, TACC3, PRDX2,
STN1, RAB10, OR1D5, NFU1, CNOT11, COQ2, FAAP20, ATXN7L2, PLEKHM1, TLCD1, H3C11, RPP25L, METTL15, H2AC25, RHOA, SV2A, COIL, RNF181, MRPS7, HDHD5, NDUFA6, MBLAC2, H3C1, FKBP1A, ATP13A1,
COG6, HOMER3, ILK, TUBE1, DDA1, VWA5B2, GCSH, HNRNPA0, CDKN2AIP, ASB6, REV3L, DRAP1, GART, C3orf38, EFNA2, DOCK7, FBXL6, IGLON5, HSD17B12, PTTG1, RBM15, NCOA6, SCG5, ARMC10, MRPL44,
MRPS18B, PARS2, FGFR1OP2, AMY2A, LACTB, CENPV, EIF3L, MMP17, SPAG5, RHEX, HOXA9, PEX39, MRPS25, TRIM9, RASA4, MRPL23, RRAGA, FAAP100, SLC16A11, KHDC4, SHC1, COG2, ARPP19, SLC12A3, DUSP22,
QRICH1, TSEN34, ZNF91, CTXN1, KIF15, ZFC3H1, SLMAP, RPE65, JOSD1, BARD1, RHOF, NOTCH2, TM7SF2, FAM174C, GBP1, C8orf33, MYO1H, CLCC1, CCND3, CLDN6, ELMOD3, ITGAV, BRK1, UQCRQ, KIAA1143,
HINT2, MSI1, P2RY2, SIRT7, KRT33A, SOX15, NASP, ADAT3, SETD5, HYI, AGAP2, MRPS26, AKIRIN1, TTLL4, WDR48, NDUFB8, SHISAL2A, ABRAXAS1, PRRC2A, TSFM, GPAT2, DDN, FTCD, CLTB, HAPSTR1,
OR4N2, CACNA1G, GOLGA6B, XRCC2, AP3S1, TYW2, CRYGD, SRI, SVBP, MYO7A, GDF1, C11orf68, H4C7, UQCR11, ZNF322, CIMIP2A, GGCX, KRTAP10-9, TEKT2, TOX4, MCMBP, RNF40, ERCC4, GTF2H5, ZNF695,
ITGB5, ZNF468, WDR88, LIN37, OR4K1, BAZ1B, CCDC137
